Organism: Aspergillus nidulans FGSC A4
Source: Gene Ontology annotations
Aspect: cellular component
Evidence codes: IBA biological aspect of ancestor; IEA electronic annotation

Genes annotated directly (2):
- ANIA_06288 (protein mobA): part of, IEA
- ANIA_08751 (serine/threonine-protein kinase sidB): part of, IBA; IEA

GO term: Sid2-Mob1 complex
A protein complex that contains a protein kinase (Sid2 in S. pombe) and its regulatory subunit (Mob1). The Sid2p-Mob1p kinase complex is a component of the septation initiation network in fission yeast (called the mitotic exit network in S. cerevisiae) and is required for cytokinesis. The analogous complex in S. cerevisiae is called Dbf2p-Mob1p complex.
Identifier: GO:0034973
Synonyms: Dbf2p-Mob1p complex; Sid2-Mob1 kinase complex; Sid2p-Mob1p complex
Parent terms: is a protein-containing complex; part of cytoplasm
